Mycolicibacterium gilvum Spyr1: curated Gene Ontology annotations
Source: UniProt-GOA
Evidence codes: ISS sequence or structural similarity

carbohydrate phosphorylation (biological process, GO:0046835)
- mak (Maltokinase): involved in, ISS

trehalose biosynthetic process (biological process, GO:0005992)
- mak: involved in, ISS
